# vestibulocochlear nerve formation

Organism: Sus scrofa
Source: Gene Ontology annotations
Aspect: biological process
Evidence codes: IEA electronic annotation

The process that gives rise to the vestibulocochlear nerve. This process pertains to the initial formation of a structure from unspecified parts. This sensory nerve innervates the membranous labyrinth of the inner ear. The vestibular branch innervates the vestibular apparatus that senses head position changes relative to gravity. The auditory branch innervates the cochlear duct, which is connected to the three bony ossicles which transduce sound waves into fluid movement in the cochlea.

Genes annotated directly (2):
- NEUROG1 (neurogenin 1): involved in, IEA
- TIFAB (TIFA inhibitor): involved in, IEA

Identifier: GO:0021650
Parent terms: is a cranial nerve formation; part of vestibulocochlear nerve morphogenesis
